Relations of Homo sapiens SYNPO2L in MSigDB transcription factor motif sets, through Pathway Commons

SYNPO2L has its expression controlled by HOXA5; HOXA9; LEF1; MAZ; MEF2A; MEIS1; MYOG; PAX2; PAX4; PPARA; REPIN1; RREB1; SREBF1; TCF3.